Organism: Candida albicans SC5314
Source: Gene Ontology annotations
Aspect: cellular component
Evidence codes: IBA biological aspect of ancestor; IDA direct assay; IEA electronic annotation

Genes annotated directly (2):
- MYO5 (myosin 5): located in, IDA PMID:22408227; IEA
- BEM1 (phosphatidylinositol-3-phosphate-binding protein): located in, IEA | is active in, IBA

Genes annotated directly: located in, IEA (10):
- ACT1 (actin)
- ARC15 (Arc15p)
- CAALFM_C401950WA (F-actin-capping protein subunit beta)
- CAALFM_C600260WA (ubiquitin-conjugating protein)
- GSC1 (1,3-beta-glucan synthase)
- HOF1 (formin-binding protein)
- PFY1 (profilin)
- TPM2 (tropomyosin)
- TUB4 (gamma-tubulin)
- WAL1 (actin-binding protein)

Genes annotated directly: is active in, IBA (14):
- BNI1 (formin)
- BNR1 (Bnr1p)
- CAALFM_C106320WA (uncharacterized protein)
- CAALFM_C108840WA (uncharacterized protein)
- CAALFM_C207640WA (uncharacterized protein)
- CDC24 (Rho family guanine nucleotide exchange factor)
- FIG1 (Fig1p)
- FUS1 (Fus1p)
- KAR9 (Kar9p)
- PRM1 (pheromone-regulated protein)
- RVS161 (amphiphysin-like protein)
- RVS162 (Rvs162p)
- RVS167 (amphiphysin)
- SPA2 (Spa2p)

Further genes annotated to more specific terms (8):
- ACF2 (Acf2p)
- CAALFM_C114060WA (17-beta-hydroxysteroid dehydrogenase-like protein)
- CRN1 (Crn1p)
- CSC25 (Ras family guanine nucleotide exchange factor)
- ENG1 (endo-1,3(4)-beta-glucanase)
- MYO2 (myosin 2)
- RAS1 (Ras family GTPase)
- XOG1 (glucan 1,3-beta-glucosidase)

GO term: mating projection tip
The apex of the mating projection in unicellular fungi exposed to mating pheromone; site of polarized growth.
Identifier: GO:0043332
Parent terms: is a site of polarized growth; is a cell tip; part of mating projection
Child terms with annotated genes: mating projection actin fusion focus (9)
